Set: vesicle fusion
Species: Homo sapiens
Database: Harmonizome dataset GO Biological Process Annotations 2023
Description: Fusion of the membrane of a transport vesicle with its target membrane. (Gene Ontology, GO_0006906)
Link: http://amigo.geneontology.org/amigo/term/GO_0006906
Set type: biological process
Association: gene-biological process associations from curated gene annotations
Measurement: association by literature curation

Genes (80):
STX6, EEA1, VTI1B, ARL8B, VPS39, RAB34, PIKFYVE, CLN3, ATP13A2, GOSR1, BET1, TSNARE1, VPS33A, CHMP3, RAB8B, STXBP6, CHMP7, STX12, VPS33B, IRAG2, SAMD9, STX17, RAB7A, STX16, ANKFY1,
VAMP8, GOSR2, RUBCNL, CAV2, CHMP4C, RAB39A, RAB20, STX4, VPS4A, VAMP4, VPS16, RAB8A, YIPF4, VIPAS39, CHMP4A, VPS18, PLEKHM1, PIP4K2B, STX10, NKD2, VAMP7, VAMP1, SYT7, TOM1, SNCA,
TGFBRAP1, VAMP3, CLTRN, STX7, UVRAG, CHMP2B, CHMP5, RAB12, STX5, VPS41, STXBP1, RAB7B, PLA2G5, STX1B, YIPF5, CHMP6, STX8, SEC22B, SYT4, CHMP1B, CHMP2A, RAB13, VTI1A, VPS11, VPS8,
CHMP1A, SYT11, VAMP2, PIP4K2A, YIPF7
